Organism: Homo sapiens
Source: DIANA-TarBase v9

Targets supported by HITS-CLIP (369):
ARPP19, FAM135A, CYB5D1, PRKCA, HEATR5B, NOL4L, LOC128125822, PROSER1, CREBRF, PPIP5K2, ORC2, ARL6IP1, FUBP1, NLGN1, CEP350, H3C2, SPAG9, ZNF644, ARL5B, FLRT3, RBKS, CADM2, RNF4, PITPNC1, CDAN1,
GPR137B, MYO9A, TMEM128, PBXIP1, MPHOSPH8, CNOT6L, THRAP3, MBTPS1, ADCYAP1R1, TRAF6, SLIT1, TRRAP, MSANTD3-TMEFF1, CSRNP3, B4GALT2, MAB21L1, NNAT, WASF1, TENM4, SRGAP2, UBE4A, BEND3, AP2B1, PUM1, DOT1L,
H2BC14, CCNT2, HADHA, PDHX, SHOC2, HCN4, SET, PPP2R2A, RAMAC, PITPNA, PDPK1, TXNDC15, RUNX1T1, ANKRD27, FRY, IREB2, PRICKLE2, GNAS, ZFHX4, ELF1, PGM2L1, MT-ND5, RAPGEF2, MAPK6, UBA1,
ENSG00000286001, MYCN, COPS2, SPATA7, CIPC, SYNE2, KIF3A, LAMC1, XPO1, KMT5B, TAOK1, HIPK1, ZBTB11, IGFBPL1, SMURF2, INTS15, MAP9, GART, SLC36A1, LDB2, CCSAP, CUX2, EYA1, STARD4, KLHL24,
TRIM33, B3GALT2, OSBPL10, ACTR2, HNRNPA2B1, ZDHHC20, GSPT1, SMARCC1, DYNLRB1, FKBP3, WDR17, TTBK2, DOCK4, LEPR, UGP2, TRIM71, ERV3-1, LHX2, AGAP1, SPOP, ANKH, SLC7A11, UHMK1, OTUD3, CLPB,
ANKRD63, ATP6V1G2-DDX39B, BMI1, KLHL7, IPMK, SETD5, C5orf24, FGD4, ADAM22, ENSG00000289027, SRSF10, CACNA2D1, XRN1, ARID2, VTI1A, TET1, PPAT, DDX5, FAM219B, MTMR12, ARIH1, KDM4A, SPRED2, SHANK1, PCDHGC3,
RPUSD3, BLTP1, SMC2, PLXNA2, SEPTIN9, ATL1, AHCYL2, ENSG00000289720, RAB3C, SERPINE1, DOCK3, UBR5, CNOT6, RNF24, TSC22D1, DR1, GPRIN3, KIDINS220, PTBP3, VDAC2, GLCE, ZNF121, STYX, ZNF704, SLC22A23,
TCEA1, KLHL15, NPTN, GAREM1, WNK3, G2E3, PHTF2, SKIC8, MED17, NEXMIF, MICOS13, DCTN4, LY6H, ZFYVE9, ERBIN, ENSG00000284057, LARP1, PDCD10, LARP4, ATP6V1F, GDAP1, ENSG00000285953, DST, POU2F1, SMG1,
AADAT, PPP2CA, ITFG2, PPIL2, RPRD1A, TOMM22, MAPK1IP1L, PDCD6, OPA1, RPL37, DICER1, TTLL7, KMT2A, FAM171A1, MEF2C, CRACD, FAM168A, FGFR2, GMFB, VANGL2, RMDN3, UBQLN2, NDNF, KCNH7, SMIM13,
HCCS, LRP12, GRSF1, PHKB, SNX27, AP2A1, MON2, ANKRD17, MTHFR, SESTD1, NUCKS1, ADGRB3, DPP6, CACNB1, CNR1, CNOT1, GXYLT1, OTUB2, PTPRD, PPP2R3A, SETD2, KIAA0232, KAT6B, PTP4A1, DMRTA2,
COXFA4, MIER3, KRAS, HIF1A, TRIP12, SYT11, SIPA1L2, PKD2, GNA13, DNAJC18, ZMIZ1, TFEB, TMEM145, CEP170B, TMEFF1, KLF7, CNNM4, TNRC6B, SCN3B, SERINC1, IER3IP1, MAML1, PKN2, CLASP2, EHD3,
LOC122539214, FLRT2, MMD, SARAF, DBN1, BHLHE22, FMNL2, BTG2, MXI1, PPP1R3C, DEGS1, NIN, RGL1, FCHO2, CEP55, HIF3A, TNFRSF19, WIZ, EAPP, NGEF, NOVA2, AHDC1, VEZT, SPTAN1, REEP5,
RAB5B, KIAA0319, DYNC1H1, PCDH11X, CDH11, PDIA3, UBR1, NFIB, RAB10, ASXL3, FZD8, NTN1, BICC1, PSME4, PCBP2, RAB21, TMEM167A, NR2E1, TBC1D9, EPC2, PHF23, MAP1A, MT-CYB, DCBLD2, SCAMP1,
TBR1, USP21, NAP1L1, ID4, CCN2, FERRY3, DDX6, GNAI1, GPD2, NR2F1, BTBD7, KCNQ5, REV3L, PGBD4, RPN2, DDX39B, DEDD, ENSG00000285827, ZFYVE21, MAPT, CHMP1B, PRKAR2B, SOX11, CNOT10, CDC42SE2,
PGBD5, XIAP, SH3BGRL2, THOC2, ZNF280B, ZNF624, ARRDC3, SMARCA5, CREBL2, ELL2, MLF2, RXRB, OSBPL8, POU3F3, KRIT1, TM7SF3, HSP90B1, ZNF506, MTF1

microRNA: hsa-miR-548ah-5p
